Organism: Homo sapiens
Source: HGNC gene groups

Members (4):
RPUSD1, RPUSD2, RPUSD3, RPUSD4

Gene group: RNA pseudouridylate synthase domain containing (RPUSD)
Identifier: HGNC group 727
